NUF2
Homo sapiens, Enrichr library BioPlex 2017

Set type: proteins that physically interact with the named protein or belong to its complex
Resource: http://bioplex.hms.harvard.edu/

Genes (11):
- ZWINT (ZW10 interacting kinetochore protein)
- DSN1 (DSN1 component of MIS12 kinetochore complex)
- SPC24 (SPC24 component of NDC80 kinetochore complex)
- PPP1CC (protein phosphatase 1 catalytic subunit gamma)
- EXOC1 (exocyst complex component 1)
- C6orf141 (chromosome 6 open reading frame 141)
- NSL1 (NSL1 component of MIS12 kinetochore complex)
- SPC25 (SPC25 component of NDC80 kinetochore complex)
- NTAQ1 (N-terminal glutamine amidase 1)
- CENPC (centromere protein C)
- PMF1 (polyamine modulated factor 1)
